Organism: Homo sapiens
Source: DisGeNET, curated associations
Class: Disease or Syndrome

Associated genes (10):
- CACNA1C (calcium voltage-gated channel subunit alpha1 C): score 0.30; CTD; 1 papers
- GSR (glutathione-disulfide reductase): score 0.30; CTD; 1 papers
- IGF2 (insulin like growth factor 2): score 0.30; CTD; 1 papers
- IL1B (interleukin 1 beta): score 0.30; CTD; 1 papers
- INS (insulin): score 0.30; CTD; 7 papers
- SERPINA1 (serpin family A member 1): score 0.30; CTD; 1 papers
- PPARA (peroxisome proliferator activated receptor alpha): score 0.30; CTD; 1 papers
- SOD2 (superoxide dismutase 2): score 0.30; CTD; 1 papers
- HNF1A (HNF1 homeobox A): score 0.30; CTD; 1 papers
- TNF (tumor necrosis factor): score 0.30; CTD; 1 papers

Disease: Reactive hypoglycemia
UMLS: C0271710
